Charcot-Marie-Tooth disease type 1B
Mus musculus, Rat Genome Database disease ontology annotations

A Charcot-Marie-Tooth disease type 1 that has material basis in heterozygous mutation in the gene encoding myelin protein zero (MPZ).

Identifier: DOID:0110152
Synonyms: Charcot-Marie-Tooth disease, autosomal dominant, with focally folded myelin sheaths, type 1B; Charcot-Marie-Tooth disease, demyelinating, type 1B; Charcot-Marie-Tooth disease, slow nerve conduction type, linked to Duffy; Charcot-Marie-Tooth disease, type 1B, with focally folded myelin sheaths; Charcot-Marie-Tooth disease, type IB; Charcot Marie Tooth neuropathy, type 1B
Parent terms: is a Charcot-Marie-Tooth disease type 1; is a autosomal dominant disease
Evidence codes: IAGP association of genotype and phenotype; ISO sequence orthology

Genes annotated directly (2):
- Mpz (myelin protein zero): IAGP from MouseDO; ISO from OMIM; ISO from ClinVar PMID:10071056
- Sh3tc2 (SH3 domain and tetratricopeptide repeats 2): ISO from ClinVar PMID:17576681
